sensitive to doxorubicin
Schizosaccharomyces pombe, PomBase single-locus phenotype annotations

A phenotype observed in the vegetative growth phase of the life cycle in which cells show increased sensitivity to doxorubicin. Cells stop growing (and may die) at a concentration of doxorubicin that allows wild type cells to grow.

Identifier: FYPO:0003559
Synonyms: hypersensitive to doxorubicin; sensitive to doxorubicin during vegetative growth
Parent terms: is a increased sensitivity to chemical during vegetative growth

Genes whose perturbation gives this phenotype (99):
- abo1 (ATPase histone chaperone Abo1): abo1delta (deletion, cell growth assay) PMID:23365689; abo1delta (deletion, cell growth assay) PMID:26891792; abo1delta (deletion, cell growth assay) PMID:25669599
- ada1 (adenosine deaminase Ada1): ada1delta (deletion, cell growth assay) PMID:23365689
- ada2 (SAGA complex subunit Ada2): ada2delta (deletion, cell growth assay) PMID:23365689; ada2delta (deletion, cell growth assay) PMID:26891792
- apl5 (AP-3 adaptor complex subunit Apl5): apl5delta (deletion, cell growth assay) PMID:23365689
- apl6 (AP-3 adaptor complex subunit Apl6): apl6delta (deletion, cell growth assay) PMID:23365689
- arp42 (SWI/SNF and RSC complex subunit Arp42): arp42delta (deletion, cell growth assay) PMID:23365689; arp42delta (deletion, cell growth assay) PMID:25701403
- arp5 (Ino80 complex actin-like protein Arp5): arp5delta (deletion, cell growth assay) PMID:23365689
- arp8 (Ino80 complex subunit Arp8): arp8delta (deletion, cell growth assay) PMID:23365689
- ase1 (antiparallel microtubule cross-linking factor Ase1): ase1delta (deletion, cell growth assay) PMID:23365689
- atd1 (aldehyde dehydrogenase): atd1delta (deletion, cell growth assay) PMID:23365689
- caf1 (CCR4-NOT core DEDD family RNase subunit Caf1): caf1delta (deletion, cell growth assay) PMID:23365689
- cay1 (cactin): cay1delta (deletion, cell growth assay) PMID:23365689
- cbp6 (respiratory chain complex assembly protein Cbp6): cbp6delta (deletion, cell growth assay) PMID:23365689
- ccr4 (CCR4-Not complex subunit Ccr4): ccr4delta (deletion, cell growth assay) PMID:23365689; ccr4delta (deletion, cell growth assay) PMID:25669599
- cdt2 (WD repeat protein Cdt2): cdt2delta (deletion, cell growth assay) PMID:23365689
- clr5 (silencing factor Clr5): clr5delta (deletion, cell growth assay) PMID:23365689
- cnp1 (centromere-specific histone H3 CENP-A): cnp1-1 (amino_acid_mutation, Not assayed or wild type, cell growth assay) PMID:25669599
- coq10 (ubiquinone-binding protein Coq10): coq10delta (deletion, cell growth assay) PMID:23365689
- coq11 (ubiquinone biosynthesis protein Coq11): coq11delta (deletion, cell growth assay) PMID:23365689; coq11delta (deletion, cell growth assay) PMID:25669599
- coq3 (hexaprenyldihydroxybenzoate methyltransferase Coq3): coq3delta (deletion, cell growth assay) PMID:23365689
- coq4 (ubiquinone biosynthesis protein Coq4): coq4delta (deletion, cell growth assay) PMID:23365689; coq4delta (deletion, cell growth assay) PMID:25669599
- coq6 (monooxygenase Coq6): coq6delta (deletion, cell growth assay) PMID:23365689; coq6delta (deletion, cell growth assay) PMID:25669599
- coq7 (ubiquinone biosynthesis protein Coq7): coq7delta (deletion, cell growth assay) PMID:23365689; coq7delta (deletion, cell growth assay) PMID:25669599
- cor1 (cornichon family protein): cor1delta (deletion, cell growth assay) PMID:23365689
- cox19 (Cu chaperone): cox19delta (deletion, cell growth assay) PMID:23365689
- cox6 (cytochrome c oxidase subunit VI): cox6delta (deletion, cell growth assay) PMID:23365689
- cph2 (Clr6 histone deacetylase-associated PHD protein-2 Cph2): cph2delta (deletion, cell growth assay) PMID:23365689; cph2delta (deletion, cell growth assay) PMID:25701403; cph2delta (deletion, cell growth assay) PMID:25669599
- csn1 (COP9/signalosome complex subunit Csn1): csn1delta (deletion, cell growth assay) PMID:23365689; csn1delta (deletion, cell growth assay) PMID:25669599
- csn2 (COP9/signalosome complex subunit Csn2): csn2delta (deletion, cell growth assay) PMID:23365689; csn2delta (deletion, cell growth assay) PMID:25669599
- ctp1 (CtIP family endonuclease): ctp1delta (deletion, cell growth assay) PMID:23365689
- dad1 (DASH complex subunit Dad1): dad1delta (deletion, cell growth assay) PMID:23365689
- dad2 (DASH complex subunit Dad2): dad2delta (deletion, cell growth assay) PMID:23365689
- dad3 (DASH complex subunit Dad3): dad3delta (deletion, cell growth assay) PMID:23365689
- dad5 (DASH complex subunit Dad5): dad5delta (deletion, cell growth assay) PMID:23365689
- dph2 (diphthamide biosynthesis protein): dph2delta (deletion, cell growth assay) PMID:23365689
- dps1 (decaprenyl diphosphate synthase subunit Dps1): dps1delta (deletion, cell growth assay) PMID:23365689; dps1delta (deletion, cell growth assay) PMID:25669599
- duo1 (DASH complex subunit Duo1): duo1delta (deletion, cell growth assay) PMID:23365689
- erd2 (HDEL receptor): erd2delta (deletion, cell growth assay) PMID:23365689
- est1 (telomerase regulator Est1): est1delta (deletion, cell growth assay) PMID:23365689; est1delta (deletion, cell growth assay) PMID:25669599
- gcn5 (SAGA complex histone acetyltransferase catalytic subunit Gcn5): gcn5delta (deletion, cell growth assay) PMID:23365689; gcn5delta (deletion, cell growth assay) PMID:25701403
- git1 (C2 domain protein Git1): git1delta (deletion, cell growth assay) PMID:23365689
- git5 (G protein beta subunit Git5): git5delta (deletion, cell growth assay) PMID:23365689
- hal4 (serine/threonine protein kinase Hal4): hal4-1 (amino_acid_mutation, Not assayed or wild type, cell growth assay) PMID:16164595; hal4delta (deletion, cell growth assay) PMID:16164595; hal4delta (deletion, cell growth assay) PMID:25793410
- hap2 (Ino80 complex subunit): hap2delta (deletion, cell growth assay) PMID:23365689; hap2delta (deletion, cell growth assay) PMID:25701403
- hem25 (glycine transporter Hem25): hem25delta (deletion, cell growth assay) PMID:23365689; hem25delta (deletion, cell growth assay) PMID:25669599
- iec1 (Ino80 complex subunit Iec1): iec1delta (deletion, cell growth assay) PMID:23365689; iec1delta (deletion, cell growth assay) PMID:25701403
- iec3 (Ino80 complex subunit Iec3): iec3delta (deletion, cell growth assay) PMID:23365689
- ies2 (Ino80 complex subunit Ies2): ies2delta (deletion, cell growth assay) PMID:23365689
- ies4 (Ino80 complex subunit Ies4): ies4delta (deletion, cell growth assay) PMID:23365689
- ies6 (Ino80 complex subunit Les6): ies6delta (deletion, cell growth assay) PMID:23365689
- lcf1 (long-chain-fatty-acid-CoA ligase Lcf1): lcf1delta (deletion, cell growth assay) PMID:23365689; lcf1delta (deletion, cell growth assay) PMID:25669599
- leu5 (coenzyme A transporter): leu5delta (deletion, cell growth assay) PMID:23365689
- mcl1 (DNA polymerase alpha accessory factor Mcl1): mcl1delta (deletion, cell growth assay) PMID:23365689
- mfm2 (M-factor precursor Mfm2): mfm2delta (deletion, cell growth assay) PMID:23365689
- mhf1 (protein mhf1): mhf1delta (deletion, cell growth assay) PMID:23365689
- mhf2 (FANCM-MHF complex subunit Mhf2): mhf2delta (deletion, cell growth assay) PMID:23365689
- mms1 (E3 ubiquitin ligase complex subunit Mms1): mms1delta (deletion, cell growth assay) PMID:23365689
- mre11 (Mre11 nuclease): mre11delta (deletion, cell growth assay) PMID:23365689
- ngg1 (SAGA complex subunit Ngg1/Ada3): ngg1delta (deletion, cell growth assay) PMID:23365689; ngg1delta (deletion, cell growth assay) PMID:25701403
- nht1 (Ino80 complex HMG box subunit Nht1): nht1delta (deletion, cell growth assay) PMID:23365689; nht1delta (deletion, cell growth assay) PMID:25701403
- npp106 (nucleoporin Npp106): npp106delta (deletion, cell growth assay) PMID:23365689
- nrm1 (protein nrm1): nrm1delta (deletion, cell growth assay) PMID:23365689
- pabp (major poly(A) binding protein Pabp/Pab1): pabpdelta (deletion, cell growth assay) PMID:22172946
- pdc2 (topoisomerase II-associated deadenylation-dependent mRNA-decapping factor): pdc2delta (deletion, cell growth assay) PMID:23365689; pdc2delta (deletion, cell growth assay) PMID:25669599
- php3 (CCAAT-binding factor complex subunit Php3): php3delta (deletion, cell growth assay) PMID:23365689
- pli1 (SUMO E3 ligase Pli1): pli1delta (deletion, cell growth assay) PMID:28552615
- pmd1 (leptomycin transmembrane transporter Pmd1): pmd1delta (deletion, cell growth assay) PMID:23365689; pmd1delta (deletion, cell growth assay) PMID:24059229
- ppr1 (PPR repeat-containing protein Ppr1): ppr1delta (deletion, cell growth assay) PMID:23365689
- ppt1 (para-hydroxybenzoate--polyprenyltransferase Ppt1): ppt1delta (deletion, cell growth assay) PMID:23365689; ppt1delta (deletion, cell growth assay) PMID:25669599
- ppx1 (exopolyphosphatase): ppx1delta (deletion, cell growth assay) PMID:23365689
- puf4 (RNA-binding protein): puf4delta (deletion, cell growth assay) PMID:23365689
- rad24 (14-3-3 protein Rad24): rad24delta (deletion, cell growth assay) PMID:23365689; rad24delta (deletion, cell growth assay) PMID:26891792
- rad3 (ATR checkpoint kinase Rad3): rad3delta (deletion, cell growth assay) PMID:25793410
- rad51 (RecA family recombinase RAD51): rad51delta (deletion, cell growth assay) PMID:23365689
- rad54 (DNA repair protein): rad54delta (deletion, cell growth assay) PMID:23365689; rad54delta (deletion, cell growth assay) PMID:25701403; rad54delta (deletion, cell growth assay) PMID:25669599
- rad55 (DNA recombination mediator, RecA family ATPase Rad55/Rhp55): rad55delta (deletion, cell growth assay) PMID:23365689; rad55delta (deletion, cell growth assay) PMID:25701403; rad55delta (deletion, cell growth assay) PMID:25669599
- rav1 (RAVE complex subunit Rav1): rav1delta (deletion, cell growth assay) PMID:23365689; rav1delta (deletion, cell growth assay) PMID:25701403; rav1delta (deletion, cell growth assay) PMID:24059229; 2 more
- rpa12 (DNA-directed RNA polymerase I core subunit Rpa12): rpa12delta (deletion, cell growth assay) PMID:23365689
- rrp2 (DNA translocase/ SUMO-targeted ubiquitin ligase E3): rrp2delta (deletion, cell growth assay) PMID:28552615
- rsc1 (RSC complex bromodomain subunit Rsc1): rsc1delta (deletion, cell growth assay) PMID:23365689
- rsc4 (RSC complex bromodomain subunit Rsc4): rsc4delta (deletion, cell growth assay) PMID:23365689
- sce3 (translation initiation factor): sce3delta (deletion, cell growth assay) PMID:23365689
- spc19 (DASH complex subunit Spc19): spc19delta (deletion, cell growth assay) PMID:23365689
- SPOM_SPBC17A3.05C (J domain-containing protein): SPBC17A3.05cdelta (deletion, cell growth assay) PMID:23365689
- SPOM_SPBC651.07 (uncharacterized protein): SPBC651.07delta (deletion, cell growth assay) PMID:23365689
- SPOM_SPCC18.02 (transporter): SPCC18.02delta (deletion, cell growth assay) PMID:23365689
- ssb3 (DNA replication factor A subunit Ssb3): ssb3delta (deletion, cell growth assay) PMID:23365689; ssb3delta (deletion, cell growth assay) PMID:25701403; ssb3delta (deletion, cell growth assay) PMID:25669599
- tim11 (F0-ATPase subunit E): tim11delta (deletion, cell growth assay) PMID:23365689
- tom7 (mitochondrial TOM complex subunit Tom7): tom7delta (deletion, cell growth assay) PMID:23365689
- top2 (DNA topoisomerase II): top2-191 (unknown, Not assayed or wild type, cell growth assay) PMID:25669599
- tup12 (transcriptional corepressor Tup12): tup12delta (deletion, cell growth assay) PMID:23365689; tup12delta (deletion, cell growth assay) PMID:25701403; tup12delta (deletion, cell growth assay) PMID:25669599
- vgl1 (vigilin): vgl1delta (deletion, cell growth assay) PMID:22172946
- vph2 (V-ATPase assembly protein): vph2delta (deletion, cell growth assay) PMID:23365689; vph2delta (deletion, cell growth assay) PMID:26891792
- vps35 (retromer complex subunit Vps35): vps35delta (deletion, cell growth assay) PMID:23365689
- vps901 (guanine nucleotide exchange factor Vps901): vps901delta (deletion, cell growth assay) PMID:23365689
- wdr7 (WDR7-like protein): wdr7delta (deletion, cell growth assay) PMID:23365689
- yaf9 (NuA4 and Swr1 complex YEATS family subunit Yaf9): yaf9delta (deletion, cell growth assay) PMID:23365689
- yox1 (MBF complex corepressor Yox1): yox1delta (deletion, cell growth assay) PMID:23365689; yox1delta (deletion, cell growth assay) PMID:25701403; yox1delta (deletion, cell growth assay) PMID:25669599
- ypa1 (type 2A protein phosphatase regulator): ypa1delta (deletion, cell growth assay) PMID:23365689
